Organism: Saccharomyces cerevisiae S288C
Source: Alliance of Genome Resources disease annotations
Evidence codes: IEA electronic annotation

Associated genes (1):
- YPR003C (uncharacterized protein): implicated via orthology, IEA based on SLC26A2 (Hsa)

Disease: diastrophic dysplasia
An osteochondrodysplasia that has material basis in abnormal cartilage development due to mutations in the SLC26A2 gene which results in short limb dwarfism.
Identifier: DOID:14687
Synonyms: DD; Diastrophic dwarfism; DTD; SULFATE TRANSPORTER-RELATED OSTEOCHONDRODYSPLASIA
Parent terms: is a autosomal recessive disease; is a osteochondrodysplasia; is a Dwarfism
